Organism: Mus musculus
Source: Alliance of Genome Resources curated wild-type expression
Aspect: anatomical structure

Genes expressed here (28):
- 9530002B09Rik (RIKEN cDNA 9530002B09 gene): (TS28, RT-PCR) PMID:14659016
- Axin1 (axin 1): (TS28, RT-PCR) PMID:16378759
- Ctnnb1 (catenin beta 1): (TS28, RT-PCR) PMID:16378759
- Dcn (decorin): (TS28, RT-PCR) PMID:29368411
- Defb50 (defensin beta 50): (TS28, northern) PMID:14659016; (TS28, RT-PCR) PMID:14659016
- Erg (ETS transcription factor): (TS28, immunohistochemistry) PMID:21060730
- Fzd1 (frizzled class receptor 1): (TS28, RT-PCR) PMID:16378759
- Fzd7 (frizzled class receptor 7): (TS28, RT-PCR) PMID:16378759
- Igfbp6 (insulin-like growth factor binding protein 6): (TS28, immunohistochemistry) PMID:15906375; (TS28, RT-PCR) PMID:15906375
- Lef1 (lymphoid enhancer binding factor 1): (TS28, RT-PCR) PMID:16378759
- Lrp5 (low density lipoprotein receptor-related protein 5): (TS28, RT-PCR) PMID:16378759
- Mapk8 (mitogen-activated protein kinase 8): (TS28, western) PMID:18371946
- Msmb (beta-microseminoprotein): (TS28, RT-PCR) PMID:18371946
- Nkd1 (naked cuticle 1): (TS28, RT-PCR) PMID:16378759
- Nkx3-1 (NK3 homeobox 1): (TS28, RNase protection) PMID:10215624
- Pate14 (prostate and testis expressed 14): (TS28, RT-PCR) PMID:14659016
- Pbsn (probasin): (TS28, RT-PCR) PMID:14659016
- Plac8 (placenta-specific 8): (TS28, RT-PCR) PMID:14659016
- Ramp2 (receptor (calcitonin) activity modifying protein 2): (TS28, RT-PCR) PMID:14659016
- Rhoa (ras homolog family member A): (TS28, RT-PCR) PMID:16378759
- Rnase1 (ribonuclease, RNase A family, 1 (pancreatic)): (TS28, RT-PCR) PMID:14659016
- Sbp (spermine binding protein): (TS28, RT-PCR) PMID:14659016; (TS28, RT-PCR) PMID:18371946
- Sfrp1 (secreted frizzled-related protein 1): (TS28, western) PMID:18371946
- Sfrp2 (secreted frizzled-related protein 2): (TS28, immunohistochemistry) PMID:16378759; (TS28, RT-PCR) PMID:16378759
- Spink1 (serine peptidase inhibitor, Kazal type 1): (TS28, RT-PCR) PMID:14659016
- Tgm4 (transglutaminase 4 (prostate)): (TS28, RT-PCR) PMID:18371946
- Wnt11 (WNT family member 11): (TS28, RT-PCR) PMID:16378759
- Wnt4 (WNT family member 4): (TS28, RT-PCR) PMID:16378759

Further genes annotated to more specific terms (38):
- Acta2 (actin alpha 2, smooth muscle, aorta)
- Ar (androgen receptor)
- Atp6v0a4 (ATPase, H+ transporting, lysosomal V0 subunit A4)
- Atp6v1f (ATPase, H+ transporting, lysosomal V1 subunit F)
- Axin2 (axin 2)
- Cd24a (CD24a antigen)
- Cdh1 (cadherin 1)
- Dnmt1 (DNA methyltransferase 1)
- Dnmt3b (DNA methyltransferase 3B)
- Hoxa13 (homeobox A13)
- Kdm1a (lysine (K)-specific demethylase 1A)
- Krt14 (keratin 14)
- Lmo4 (LIM domain only 4)
- Mki67 (antigen identified by monoclonal antibody Ki 67)
- Myc (Myc proto-oncogene, bHLH transcription factor)
- Plat (plasminogen activator, tissue)
- Plau (plasminogen activator, urokinase)
- Rspo1 (R-spondin 1)
- Rspo3 (R-spondin 3)
- Rspo4 (R-spondin 4)
- Sprr1a (small proline-rich protein 1A)
- Srd5a2 (steroid 5 alpha-reductase 2)
- Tgfb1 (transforming growth factor, beta 1)
- Tgfb2 (transforming growth factor, beta 2)
- Tgfb3 (transforming growth factor, beta 3)
- Tmprss2 (transmembrane protease, serine 2)
- Trp63 (transformation related protein 63)
- Tspo (translocator protein)
- Wif1 (Wnt inhibitory factor 1)
- Wnt10a (WNT family member 10A)
- Wnt10b (WNT family member 10B)
- Wnt2b (wingless-type MMTV integration siteWNT)
- Wnt3a (WNT family member 3A)
- Wnt5a (WNT family member 5A)
- Wnt5b (WNT family member 5B)
- Wnt6 (WNT family member 6)
- Wnt7b (WNT family member 7B)
- Wnt9a (WNT family member 9A)

Structure: prostate gland dorsolateral lobe
Identifier: EMAPA:35710
Parent terms: is a prostate gland lobe; part of prostate gland
Child terms with annotated genes: dorsal prostate gland (40); lateral prostate gland (13)
